Disease: Salaam Seizures
Species: Homo sapiens
Database: DisGeNET, all sources
UMLS: C1527366
Class: Disease or Syndrome

Score 0.3 or more (6):
TSC1 POMC CRH HSD17B4 TSC2 UPB1

Score 0.1 to 0.3 (56):
STXBP1, CACNA1C, MTOR, GRIK2, GRIN2A, HNMT, NDST1, KCNQ2, PIGC, CLIP1, SARS1, SCN8A, ST3GAL3, SMARCA2, SLC35A2, EZR, TUSC3, PRSS12, CRADD, AIMP1, MED23, TECR, WARS2, MTHFS, KDM5B,
MAN1B1, ZNF292, TNIK, WASHC4, FRRS1L, SETBP1, PHGDH, DCPS, ANKRD11, PSAT1, SLC45A1, CRBN, RSRC1, CC2D1A, NSUN2, LINS1, FMN2, FERRY3, MBOAT7, FBXO31, EHMT1, ZC3H14, PGAP1, EDC3, LMAN2L,
MED25, TRAPPC9, METTL23, B3GALNT2, RNU4ATAC, ST20-MTHFS

Score below 0.1, mostly text-mined (13):
- BRAF (B-Raf proto-oncogene, serine/threonine kinase)
- CAPN2 (calpain 2)
- CRHR1 (corticotropin releasing hormone receptor 1)
- MECP2 (methyl-CpG binding protein 2)
- PPP1CB (protein phosphatase 1 catalytic subunit beta)
- CDKL5 (cyclin dependent kinase like 5)
- CASK (calcium/calmodulin dependent serine protein kinase)
- LGI1 (leucine rich glioma inactivated 1)
- GNB5 (G protein subunit beta 5)
- WDR45 (WD repeat domain 45)
- WWOX (WW domain containing oxidoreductase)
- SHANK3 (SH3 and multiple ankyrin repeat domains 3)
- PRRT2 (proline rich transmembrane protein 2)
